Gene set: 15171711-Table3
Species: Homo sapiens
Database: Harmonizome dataset GeneSigDB Published Gene Signatures
Study: PMID:15171711
Link: http://genesigdb.org/genesigdb/signaturedetail.jsp?signatureId=15171711-Table3
Set type: PubMedID
Association: gene-PubMedID associations by PubMedID of publication reporting gene signature
Measurement: association by data aggregation

Genes (52):
- AMD1 (adenosylmethionine decarboxylase 1)
- APOD (apolipoprotein D)
- ATP9A (ATPase phospholipid transporting 9A)
- C1QBP (complement C1q binding protein)
- CCND1 (cyclin D1)
- CCT5 (chaperonin containing TCP1 subunit 5)
- CKS2 (CDC28 protein kinase regulatory subunit 2)
- DKC1 (dyskerin pseudouridine synthase 1)
- DNAJA1 (DnaJ heat shock protein family (Hsp40) member A1)
- EGR1 (early growth response 1)
- EIF3B (eukaryotic translation initiation factor 3 subunit B)
- FEN1 (flap structure-specific endonuclease 1)
- FKBP4 (FKBP prolyl isomerase 4)
- FOS (Fos proto-oncogene, AP-1 transcription factor subunit)
- GNL1 (G protein nucleolar 1)
- H2AZ1 (H2A.Z variant histone 1)
- HAT1 (histone acetyltransferase 1)
- HBP1 (HMG-box transcription factor 1)
- HNRNPA2B1 (heterogeneous nuclear ribonucleoprotein A2/B1)
- HSP90AB1 (heat shock protein 90 alpha family class B member 1)
- HSPA5 (heat shock protein family A (Hsp70) member 5)
- HSPD1 (heat shock protein family D (Hsp60) member 1)
- IDS (iduronate 2-sulfatase)
- IER3 (immediate early response 3)
- IMP4 (IMP U3 small nucleolar ribonucleoprotein 4)
- IMPDH2 (inosine monophosphate dehydrogenase 2)
- LDHA (lactate dehydrogenase A)
- MAD2L1 (mitotic arrest deficient 2 like 1)
- MCM2 (minichromosome maintenance complex component 2)
- MCM7 (minichromosome maintenance complex component 7)
- MT1B (metallothionein 1B)
- MT1X (metallothionein 1X)
- MYC (MYC proto-oncogene, bHLH transcription factor)
- NCAPH (non-SMC condensin I complex subunit H)
- NME1 (NME/NM23 nucleoside diphosphate kinase 1)
- NOLC1 (nucleolar and coiled-body phosphoprotein 1)
- NOP56 (NOP56 ribonucleoprotein)
- NUCLEOLIN (nucleolin multifunctional protein)
- PA2G4 (proliferation-associated 2G4)
- PFKP (phosphofructokinase, platelet)
- PLOD2 (procollagen-lysine,2-oxoglutarate 5-dioxygenase 2)
- PNP (purine nucleoside phosphorylase)
- PPIB (peptidylprolyl isomerase B)
- RAN (RAN, member RAS oncogene family)
- RANBP1 (RAN binding protein 1)
- RRM1 (ribonucleotide reductase catalytic subunit M1)
- SEC23B (SEC23 homolog B, COPII component)
- SEC61B (SEC61 translocon subunit beta)
- SLC25A5 (solute carrier family 25 member 5)
- SRSF1 (serine and arginine rich splicing factor 1)
- STIP1 (stress induced phosphoprotein 1)
- ZFYVE26 (zinc finger FYVE-type containing 26)
